# Phosphatidylethanolamine Biosynthesis

Organism: Mus musculus
Source: SMPDB, Enrichment Map gene sets
Note: members projected from human orthologs

Genes (5):
Cept1, Chka, Pcyt2, Pisd, Ptdss1

Identifier: SMP0029731
